Organism: Homo sapiens
Source: GenCC gene-disease validity submissions

Genes (1):
- MPL (MPL proto-oncogene, thrombopoietin receptor): definitive (autosomal recessive, Ambry Genetics); strong (autosomal recessive, Labcorp Genetics (formerly Invitae)) PMID:8073287 PMID:11133753; definitive (autosomal recessive, Natera)

Disease: congenital amegakaryocytic thrombocytopenia
Identifier: MONDO:0011469
